hematology
Homo sapiens, Harmonizome dataset GeneRIF Biological Term Annotations

Set type: biological term
Association: gene-biological term associations from literature-supported statements describing functions of genes
Measurement: association by literature curation

Genes (9):
ADIPOQ ARNT CD59 EPAS1 F11 F9 HBA1 HIF1A HIF3A
